U1 snRNA 3'-end processing
Mus musculus, Gene Ontology annotations

Any process involved in forming the mature 3' end of a U1 snRNA molecule.

Identifier: GO:0034473
Synonyms: U1 snRNA 3' end processing
Parent terms: is a snRNA 3'-end processing
Aspect: biological process
Evidence codes: IBA biological aspect of ancestor

Genes annotated directly (3):
- Exosc7 (exosome component 7): involved in, IBA
- Exosc8 (exosome component 8): involved in, IBA
- Exosc9 (exosome component 9): involved in, IBA
